anatomical structure regression
Homo sapiens, Harmonizome dataset GO Biological Process Annotations 2015

The developmental process in which an anatomical stucture is destroyed as a part of its normal progression. (Gene Ontology, GO_0060033)

Link: http://amigo.geneontology.org/amigo/term/GO:0060033
Set type: biological process

Genes (13):
AMH AMHR2 BMPR1A CD248 GLI1 GLI2 LEF1 LRP5 NINJ1 SMAD5 SMAD9 SPI1 WNT7B
